Gene set: Primary somatosensory area, trunk, layer 2/3
Species: Mus musculus (genes given as human orthologs)
Database: Harmonizome dataset Allen Brain Atlas Adult Mouse Brain Tissue Gene Expression Profiles
Set type: tissue
Association: gene-tissue associations by differential expression of gene across tissues
Measurement: gene expression by in situ hybridization

High expression (1217):
OR52H1, ERCC6L2, RPF2, ULBP1, PACSIN1, BLVRB, ANK3, CRYBB1, RNF214, SPRYD7, ATXN2, FOXO3, CILK1, TAS2R16, NME7, CEBPD, CACNG2, OIP5, SEMA3G, GASK1B, CCDC9, DLG1, CSNK2A1, CDC27, ACAD10,
CAMTA2, QTMAN, UPF3A, HOXC12, SRSF11, GAPVD1, KIAA0319, SKAP2, LRRC26, HPS6, SAFB, POU3F2, MTFR1L, SLC25A53, NMD3, CD207, BSN, MYL2, ARL6IP5, DDX19A, BRSK1, VIP, MRGPRX4, CCND1, LMTK2,
B4GALT6, SYTL2, APP, PLEKHA4, POP1, IMMP2L, NOP2, DHRS7C, XAB2, VTI1A, PRICKLE2, ABHD14A, EGLN1, ABL1, PDSS1, STEEP1, EIF2AK2, PAF1, NAXE, DPP8, PAM, TMEM138, OR1S1, DACT2, SINHCAF,
GIMAP6, WNT9A, PPP1R37, ACER1, ZDHHC8, SLC13A1, SYT1, HOXD12, ADAM20, DMTN, MDGA1, DCTN6, RASSF3, LRRC57, ADRB1, CLBA1, RANBP9, COQ9, KRT77, PTK2, OPN1SW, RNASE1, RAD51, NOC4L, JSRP1,
CBFA2T2, MAN1A2, DNAJB5, CHRM3, TOE1, AMMECR1L, RAPH1, EIF4EBP1, GNRHR, COG4, RLF, DYNLT5, CTU1, TSGA10IP, KATNAL1, TSNAX, HPGDS, GPA33, BRD7, TTC23, PREX1, RBP2, ACAP1, RAB17, GIPC1,
CDK9, BANP, UTP25, TFAM, STARD8, EFNA5, KLHDC1, SLAMF6, RNASEH1, CLDN23, SORL1, NOB1, LRWD1, IL13, POLR3H, COMMD3, GRK4, RPP25, ENC1, CLEC4F, IRX6, KIAA1549L, LRRC7, LNPK, MAD2L2,
PCDHB4, SUSD4, DSN1, OSGEP, IL12B, NCDN, UBE2G1, ADAD1, ZNF22, FADD, TPD52L2, C5orf34, RBM5, IGFBP6, LIMD2, ARIH2, TMPRSS11E, POLR3C, RGS4, PSMB3, PPM1L, CAMSAP2, MRPS18C, AK1, LTB,
RAPGEF1, LSM6, NR4A1, FOXA3, MAPK4, BRWD3, ECHDC1, PANK1, RBBP4, USP7, LCA5L, STX1A, CA11, TPR, RANBP3, NECTIN2, MFAP5, H2BC17, NCAPG, SPRED1, CCNT1, TMEM132D, ZNF382, KRT12, ELOA,
CCDC92, GSC2, NECTIN3, SMTNL1, CDK10, ZNF180, SMG7, FHIT, KCNS2, AKR1C4, NDUFAF3, FBXO11, IGFN1, ORC6, WDR62, MDH1, RAB6A, HMX2, CUEDC1, F2RL1, DEF6, MYO1B, ZBTB45, SETD2, SBNO1,
EMP2, HABP2, FKBP1A, MLIP, ATP6V1G2, S1PR4, EIF3C, PROCR, CDK15, DNAJC6, DHPS, HERC3, USP44, RBM7, COA8, EXT2, KDM2A, LARGE1, CLEC18B, MRPL55, DDX46, SEC13, MRPL36, ZC3H10, C11orf68,
KRIT1, ZC3H3, RFLNB, OR10S1, WHR1, FBXO43, FZD3, GATAD2B, ARID4A, PRRG3, ADAT1, TGM4, SH3BP2, SRPK2, SNRPD3, PAK6, RBSN, NMRK2, TAF5L, RHOB, TNRC18, GLIPR1L2, NUDT16L1, NDRG3, BHLHE23,
USP4, TRUB2, EPB41L2, PSME3IP1, NLN, SPAG5, RTL1, FBXO46, SLITRK5, VPS37B, RALY, SLC4A11, PIGA, BOP1, AGXT, NCBP1, ID2, C2orf80, IRGQ, ARHGEF25, ZNF471, HECW2, OLFM1, GGA1, VPS50,
DENND1C, HACL2, MPRIP, ART3, C8orf74, CA5A, TRIM27, MAP4K1, ARHGAP45, U2AF2, COMMD4, CCNG2, PDXP, BRSK2, RILPL2, KLHL41, NOTCH1, TRA2A, POMGNT1, PCDHB15, OLFM2, ACSM3, ARNT2, TOMM40, ZNF771,
MPHOSPH6, DNASE1L1, HOXD13, CLP1, RHBDL1, TMEM68, CIBAR1, URB1, ROBO3, CCIN, CUL9, ABCA3, ABRACL, BRIP1, IL23A, ZGPAT, RAB11FIP3, PRICKLE1, CLIC1, ZBED3, PDE8B, ZNF76, ARAF, PITX1, CDCA3,
STK38, DEUP1, ST3GAL5, KPNA6, PGBDF, NCOA1, IFFO2, FST, B9D2, UBTF, DBR1, ARPP19, TBC1D20, MRPL40, CCDC198, ABCD2, RARS2, CD8A, ASF1A, MAP9, HHIPL1, CNPY4, TLNRD1, CRY2, HSF1,
LDHA, RC3H1, JDP2, VPS37D, MRPS17, ATF7IP2, PGK2, TP53I11, CACNB3, NEIL3, EXOC1, GAL3ST1, TMEM215, LZIC, CNEP1R1, HOXC9, STAC2, NIM1K, CRACR2B, RFC5, SEPTIN1, VPS26C, GIPR, CAV2, GCA,
TRAM1L1, DHH, NTN4, ASIC2, SPATS2L, ARHGAP9, RPS6KA3, NAGPA, UNC50, GBA2, TMEM14A, MPIG6B, CAPZB, ARCN1, METTL9, SPIN1, TET3, BNIP5, QRICH1, FAM171A1, GPAM, MRPS34, INPP5D, FSTL4, BIRC6,
BMP1, OBP2B, RASAL2, LTK, P3H2, ZNF606, CD7, CHCHD5, CTSF, ARFGEF3, MRPS16, BBLN, TG, DPF1, SHROOM2, KCNK6, EFNB1, TMEM263, ZNF23, TPI1, CPLANE2, R3HDM1, SRSF6, PAK1, TNR,
LARS1, LACTB2, GPR132, OCSTAMP, DUSP18, FSCN1, B3GNT7, TLCD3A, FAAP24, LUC7L2, MCL1, VIRMA, FBXW11, MS4A7, RIPOR1, TTC8, POLR2H, PP2D1, CDK11A, USP49, DCTPP1, IRF2, BCOR, ZCWPW2, ITPRID1,
NOXA1, ACSS1, KCNH3, PDZRN3, RNF145, ATAD1, COL19A1, ZNF282, PADI3, GGT6, SPIN4, LIPF, NINJ2, CA4, MED14, DYM, NEK6, EIF1AD, USP30, SLC1A2, IL17RA, DNASE1L2, PLA2G2E, MSRB1, XPO5,
TIMMDC1, OCIAD2, RPAP3, ZNF281, SH3GLB2, ZNF507, MRPL58, PGAP3, TMEM42, TTLL11, NCF2, CFAP276, ICAM2, PIN1, MAP3K19, CHD3, TREML2, MYLK3, ERF, UBA3, CATSPERZ, SEC14L1, ZDHHC16, RRAGD, CUL1,
RNF114, NCOR2, LTV1, EXOSC10, AKAP11, KLF14, CLIP1, CAPN5, CKMT2, STAP1, LGALSL, MEI4, FGF8, SLC50A1, MTARC2, CHAC2, PLXNA2, DPP3, STX12, ARNT, DYNC1H1, TAOK1, CDK17, FBXW7, CDH19,
AGGF1, REN, SLC46A1, PER1, ENPP2, GADD45A, SEC61A1, MELK, STARD3, LOC100130301, WDR83, CADM4, ABCB6, OR10J5, MAGI2, SRPX2, RGMB, KDM4B, FAM228A, H1-3, RAB11B, FBXL20, CLDN14, CELF3, PTH1R,
YLPM1, ADTRP, FIZ1, FAM133B, CYRIB, GPR34, SMAD3, HPGD, LRRC4C, PGM5, GARRE1, MYSM1, MEGF8, IPO7, UTS2R, NUDT12, CSTF1, LPIN3, KRT35, EPS8L3, MRPL53, CYB5D1, TADA1, ARHGAP15, TSPAN14,
SLC46A3, GLCCI1, ERAS, IL1RAPL1, SETD3, SDHC, LMBRD2, PIR, FXR1, BRF1, MBOAT2, EID2, A4GALT, MRPS24, TMEM86A, RTP4, ANGEL1, APOBEC4, UQCC2, CDC42SE2, RBCK1, CDK19, CRISPLD1, SGSM2, ZNF416,
ARHGAP30, FLVCR1, ADAM2, NCKAP1L, ANKRD22, FMR1, MAP3K11, MADD, RCOR1, RTL6, MYO9B, ENTPD1, SHC2, SNX9, PIK3R1, DZIP1L, SLC25A51, TIPE2, UBE2B, PARP6, TTC7A, OR13C8, PRKAG1, SULT1C2, TLX3,
NDUFS4, SUMO1, SCMH1, CFAP91, ALDH6A1, VPS8, MED17, NUSAP1, RITA1, METTL6, WDR48, ACVR1C, MED25, SRGAP3, SLC9A5, DUSP6, GNB5, LOC101928761, VSIG10, CYP39A1, H2BC7, WRNIP1, DENND4A, TMEM151A, OPCML,
WDR26, GRIA3, TAPT1, POLR3G, ARHGEF2, RXYLT1, RARRES1, PGS1, MCM3AP, HTR3A, SPOP, RBM15B, PPM1H, PDE7A, DUSP26, DIS3L2, SV2B, RDM1, SQOR, CD5, ZNF446, FBN2, SLC26A9, OR13D1, NOL4,
WASHC5, TSPAN5, CCDC22, KDM5B, WNT10A, ST6GALNAC6, NAPA, PRR3, POFUT3, CSRNP3, PHKA2, KLK5, LIN54, FAM110D, YTHDF1, GOLGA7B, EMILIN1, EPS8L2, NMT1, PPP1R14D, MON1B, SIDT1, SLC46A2, TCP11X2, TMED6,
MINDY3, CDK5R1, APLP2, BUD13, LECT2, GABRP, LGI1, CD6, SELENOK, TTI2, BCL9, MDM4, FUCA1, YKT6, TMEM109, APBB3, PAIP1, TFAP2B, DPPA2, LIN7A, MPV17L, MTMR3, SESN2, SYNPO2L, COPG1,
HNF1B, IGFBP4, TBC1D30, PAPOLG, AGMAT, RNF38, UPB1, IL18, LYSET, TERB1, STAT4, FPGT, FBXL14, ZKSCAN3, NMI, TRAPPC12, SPRY2, TAF1A, CHMP4C, BOLA1, KCNB1, NUDT5, MAPK8IP1, DCLK1, ZNF280D,
UBL4A, VMP1, YIPF4, ARID5B, DLX4, OXSM, SDR42E1, UCP1, SLC27A5, TRAPPC14, CBR3, ANPEP, GK, FNTB, PPFIA2, VGF, TRIM38, ASGR2, GABRA1, CIP2A, FBXL19, ATOH8, TM4SF5, BICDL2, RNF146,
SPIRE1, C10orf90, AGPAT1, EVC, GUCY1A1, SLC25A26, RASL11B, HAUS3, IMP3, DAPK2, THNSL2, CCAR2, ZFYVE27, PHACTR1, BOD1, NAT14, ATG9A, OTX1, MAP3K8, VRK1, CYLD, ANXA11, LRRC41, TMEM120B, ZNF91,
TMEM196, ZDHHC24, WDR82, EIPR1, CCR7, SNAP25, ZMYND8, RASGEF1B, GBP4, SMPD4, MIMS2, NUDT3, SLAIN1, JAGN1, SUGP2, ZEB2, HKDC1, DHRS7B, SH2D4B, NETO2, EGR2, ESM1, SNTB2, DLGAP3, TREM2,
FRMD6, SRM, PDE6D, METTL13, PSMB8, MNX1, CALHM6, HOXB1, SLC41A2, TFPT, PDE4DIP, FLOT1, TTBK1, DHX38, PLPP2, TRIM65, MTMR12, UBA1, ERO1A, IRF2BPL, ULK4, GORAB, KLHL30, RGR, TSPAN11,
SLC23A1, CTDNEP1, SNX2, TMED7, MTX1, PCGF5, AIP, NEURL4, CDK6, KIF21B, ARFGAP1, CCDC166, GPR18, PPP6R3, IKZF3, RSPO3, BKGD, RASAL3, C7orf25, YWHAH, CD200R1L, FHIP2B, DMRT2, LAT, HEATR5A,
C3orf70, AMOTL2, ZNF613, CER1, DNAJC8, CGGBP1, SEPTIN6, DTX2, SNX15, TMEM167B, MPZ, ZNF428, DUSP9, LTB4R, MANSC4, TYRP1, RGL3, GSG1L, TRIM54, GXYLT1, ZNF280B, FZD1, SERP2, NME3, CHRND,
CELA2A, MET, R3HDM2, ST14, MFAP3, POLI, NLRP4, IFRD1, IL1R2, APIP, CXCR6, CCDC18, TIMM17B, TBC1D10A, EDEM3, SLC30A2, CHRM1, KCNN4, TBP, MIDN, MIB1, PGGT1B, CNTF, SCYL2, PRAG1,
SCN8A, MS4A2, TRPM8, FBLN5, CCL20, KHNYN, ELP4, GPR158, TRAPPC11, TAB2, CYP46A1, RPUSD1, COA5, RAB7A, TBPL1, SAYSD1, GNA14, ZMAT5, RALBP1, ARHGAP42, C15orf40, KIF27, LINGO2, CYTIP, NRAS,
PSMG3, HMGCR, TESK1, CHP2, TEX26, PCK1, TNFRSF18, GRID1, AP4S1, WDR45B, CYP2C8, IGFBPL1, FAM124A, XIAP, CNFN, AGAP2, PCGF2, CTH, CYP4F2, MST1R, DTWD1, FERRY3, RPA3, ZC3H18, METTL25B,
RPRD1A, SIKE1, GPRC6A, ACRV1, PDK1, HNRNPF, MIEF1, ATF7IP, EPOP, MEGF6, LY6E, ZP1, PROZ, KLHL42, ABHD6, KLHL6, SLC2A13, SAMD8, CCDC59, DNAJC10, MCOLN2, MINPP1, PTPN5, PADI4, ZNF148,
CACNA2D1, LALBA, TSEN34, CACNG3, HPS1, MAGEH1, RBM26, CTDSP2, COX20, HCFC2, RFTN2, ACTN1, MDFI, CD300E, FANCI, PIM1, ORMDL2, VASN, TIGD5, MRPL35, ARFGAP3, RBM8A, KLF5, RBM10, ZNF25,
RTN4, TRAK2, SFMBT1, MLPH, PITPNM2, SOX18, FBXL7, NAA20, SACK1G, DHX16, VGLL4, TAF2, TECPR2, LARP1, PLK5, DUOXA2, CPS1, PGBD5, TMEM45B, URI1, MERTK, ITPA, FOXS1, GTSF1L, SVIL,
SLC30A3, GFOD1, SLC39A1, MMGT1, ZNF12, APBB1, CENPM, TBXA2R, ARFGAP2, TRIM31, PDP1, SLC75A1, KIF2C, TMBIM4, CPXCR1, PTPRK, PCSK7, APOB, SLC16A7, KPNA3, SMOX, NUDT17, SPATA2L, KRT23, EPHA10,
EXTL2, EXTL1, ACTRT3, SNRNP200, LRRTM4, CLEC11A, PTER, SIK2, LRG1, AKT1S1, MAK16, SAG, CCDC88A, PAFAH1B1, NSG2, TNFRSF11A, UNC45A, HYOU1, TEP1, RHBDD1, SPEF2, EXOC4, WWC2, HSPA2, CNBD2,
ATG4B, OVOS2P, DIAPH3, ACTR1B, PLEKHO2, TM9SF3, LOC728763, PER2, CCR9, IFNAR1, APBA3, CHMP6, SH3PXD2A, LRRK1, ESYT3, SUGCT, IPO9, CA8, STAM, RIPPLY3, TBC1D22B, FGA, PCLO, PCDHA6, RAMAC,
DNAJB13, NEU1, MFAP4, ZNF286A, DPPA5, IL12A, EVPL, MAGI3, SMARCC1, ELAPOR1, SAP30BP, MAPK11, FBXO41, GPATCH8, JAK2, PIGW, CIMIP2B, MRAS, RAPGEF2, LIPG, OSBPL11, EDEM2, RAB23, MORC1, CKAP5,
C1orf52, DMXL2, GDF6, BRF2, ADAP1, RGS9BP, KRAS, TEX36, UBTD2, ACSM5, LMTK3, SARS1, CDCA8, CD40, EGR3, KRT79, PPAT, CASP16P, FEZF2, ATG4C, ALDH3A2, ZC3H7B, CABIN1, NHERF4, TNNC1,
TTYH1, TBC1D31, HTRA2, SLC39A8, SMAP1, TBL1XR1, SPG21, BMPR2, HEBP2, ZC4H2, LZTS3, MRPL38, NADK, POMGNT2, GLT8D2, TIPE1, RAD54L2

Low expression (392):
ABCA12 CABP2 FIGNL1 MYRF CLHC1 TINAG ZBTB20 ME1 RAB34 CLEC1A ITGB2 FAM174C ABCB11 SLC16A3 FCGRT GNPDA2 GNG11 GPR62 LRRC18 IGDCC4 ABCA13 CDK18 ERBB3 CNGA4 RPL28
SLC22A2 CD55 OR10A2 CDH16 ABCA9 PDXK ALDH3B1 COL16A1 WNT7B BTNL9 VSX2 CLDND2 CCT4 ODAPH DRD5 C4orf51 PEX14 TRADD PAK2 TSPO2 KDELR2 FFAR2 FBXL21P CTSV FBXL13
SCAND1 CST7 BPIFA1 CD44 MMRN2 DLGAP4 GK2 HP1BP3 TCF7L2 CRYGS VPS4A RYR3 CYP2E1 ATP6AP2 RCBTB2 WDR1 LCN2 MOK CAPS2 MATCAP1 VPS35 WTIP LIMA1 PTPRR ARL2
CAPZA3 C19orf81 UBN2 NCAM1 DLL1 RNASET2 COL24A1 TSPAN6 CMTM5 RAF1 CLEC7A LYPD3 VPS35L KLKB1 PLEKHA3 CCDC6 SNURF SHCBP1L FBXW10 NDUFV1 FAM185A ARHGEF17 RER1 FASTK KLK3
CHERP MTCL3 IL13RA2 C6orf118 PRIM1 TRAP1 HSF2BP DPYSL3 INSIG1 FADS1 GPN3 ARHGAP6 TIMP1 GDF15 JKAMP MEP1B SPOCK2 VSTM4 KCNH8 PLEKHB2 NDRG1 PMS1 GALNT17 PLEKHM1 TANC1
DYNC1I1 ATP1A2 CRB1 NDUFB8 ARID1A ENTPD2 MOG SOX11 LIMK2 ARL6IP1 DOK2 MITF ZNF296 NHLRC3 PLAC8 TUBA3E CCNH EIF3K ESPL1 ICAM1 HAGHL BPI CFAP161 ABAT ZNF618
RND3 RPGRIP1L LRRC8A GALNT1 SOS2 UBD TSPAN13 ADISSP METTL2A CELF4 FRMD4B SLFN5 CHRNB1 TMEM14C HS6ST2 JUP RNF111 LRP11 CDC50A SULT4A1 UNC45B ATP2B3 TRPM2 POLR3E LY6G5B
ETNPPL ABCD3 NFYC DNAJC17 EPHB1 BAZ2A HEATR5B COPE EHD4 SLC38A1 ZFYVE21 CEP112 GBX1 LAMTOR1 SLC35G2 C1QL2 ABCG8 C16orf95 GSDME SORBS3 ASB15 FAM120A TMEM63A ERMP1 INPP5B
PFKL NACA A2M LBX1 CLCN3 NPC1 DIS3L RNF34 GRB10 MGRN1 SERPINH1 ATP8B2 CLDN7 C1D PUF60 SPATS1 ABCB10 MORF4L2 RET PLEKHN1 KIF2A GFRA1 HEXIM1 TARS2 WT1
ELOF1 SLC31A1 DDX3Y CANX RFX7 PSMB5 NRSN2 SEMA6D KHK SERPINB12 WNT8A TRAF3IP3 SSBP1 ZKSCAN5 UBE2L3 CLDN2 RCN2 MKNK1 KBTBD11 GTF2IRD1 FZD10 BZW1 LGALS8 ATP11A MAG
SYK ACTG2 MAPRE3 NCS1 POLR2M CCDC81 RBM4 HOPX AURKAIP1 LAMTOR4 TSLP AARSD1 RPL15 ARRDC3 KEL UBXN10 GNS EIF3A ARRB1 RAD21 SERINC3 GLCE GDPD5 PRR18 CHD6
MARS1 RNF223 HDHD2 HTR2C ZNF518A GOLGA7 KCND1 ZDHHC11 ART5 ZUP1 FA2H HDAC11 REEP1 ITM2B P2RY14 BLTP1 TTC9C PHF6 ISOC1 KCTD9 FASTKD1 VTA1 PAIP2B TMEM192 ARPC5L
FSD1 SDAD1 RYR2 NLRC5 QKI PTDSS2 LRIG1 TKT CDX2 GBP3 HNRNPH3 SERPINB1 CD164 FTH1 PICK1 TSPAN33 S100B EDAR AGFG1 LPAR1 NICN1 WSB1 FZD8 RASGRP3 RAP1GAP
EPB41L4A LSM12 ZNRD2 SLC38A5 NOL12 TMEM205 CCNA2 ZNG1A TMX1 MC4R GOT2 SMS TULP3 LHX9 SEC61G HINFP TMEM207 IL21 LRRC14 SLC22A24 PROSER1 SQSTM1 CARHSP1 SCRIB ADAM7
PJA1 ABCA7 CA2 IP6K2 SELENOV FAU ETNK1 AQP7 EPS15 RFTN1 SMO NR0B2 ZPR1 ARHGAP35 ENPP4 PGM1 TUBB3 TYK2 CTNNBIP1 SIT1 CNN1 GATA1 PRKN RSBN1L TSHZ1
NR1H4 TNRC6A SLC22A4 OLIG1 GTF3C1 HDAC6 MTSS1 FMN1 PSMB11 BHMT2 ATP5F1A PCSK6 ST3GAL2 ARMC6 DHX35 NTF3 FLYWCH1
